Organism: Drosophila melanogaster
Source: Gene Ontology annotations
Aspect: biological process
Evidence codes: IMP mutant phenotype

Genes annotated directly (1):
- Rab35 (Rab35): involved in, IMP PMID:20065041

GO term: cytoskeletal rearrangement involved in phagocytosis, engulfment
The assembly, arrangement, or disassembly of cytoskeletal structures that is involved in the internalization of bacteria, immune complexes and other particulate matter or of an apoptotic cell by phagocytosis.
Identifier: GO:0060097
Parent terms: is a cytoskeleton organization; part of phagocytosis, engulfment
